Organism: Saccharomyces cerevisiae S288C
Source: Gene Ontology annotations
Aspect: biological process
Evidence codes: IBA biological aspect of ancestor; IGI genetic interaction; IMP mutant phenotype

Genes annotated directly (5):
- PAT1 (deadenylation-dependent mRNA-decapping factor PAT1): involved in, IGI with EDC3 (part of cellular response to glucose starvation) PMID:18981231; IGI with DHH1 (part of cellular response to glucose starvation) PMID:18981231; IMP (part of cellular response to glucose starvation) PMID:18981231; IBA
- EDC3 (Edc3p): involved in, IMP PMID:17984320; IGI with PAT1 (part of cellular response to glucose starvation) PMID:18981231; IGI with LSM4 (part of cellular response to glucose starvation) PMID:18981231; IMP (part of cellular response to glucose starvation) PMID:18981231; 1 more
- SCD6 (Scd6p): involved in, IMP PMID:22284680; IBA
- DHH1 (DExD/H-box ATP-dependent RNA helicase DHH1): involved in, IMP PMID:18182159; IGI with PAT1 (part of cellular response to glucose starvation) PMID:18981231; IBA
- LSM4 (U6 snRNA complex subunit LSM4): involved in, IGI with EDC3 PMID:17984320; IMP PMID:17984320; IGI with EDC3 (part of cellular response to glucose starvation) PMID:18981231; IMP (part of cellular response to glucose starvation) PMID:18981231; 1 more

GO term: P-body assembly
The aggregation, arrangement and bonding together of proteins and RNA molecules to form a cytoplasmic mRNA processing body.
Identifier: GO:0033962
Synonyms: cytoplasmic mRNA processing body assembly; P body assembly
Parent terms: is a membraneless organelle assembly
